Organism: Homo sapiens
Source: Probes & Drugs

Targets (6):
- RORC (RAR related orphan receptor C): biochemical pActivity 4.7
- PHKA2 (phosphorylase kinase regulatory subunit alpha 2): biochemical pActivity 4.55
- TGR: biochemical pActivity 4.5
- AMPC: biochemical pActivity 4.95
- NPC1 (NPC intracellular cholesterol transporter 1): biochemical pActivity 5.85
- RAB9A (RAB9A, member RAS oncogene family): biochemical pActivity 5.8

Compound: WAY-303436
